cellular calcium ion homeostasis (GO:0006874)
Danio rerio, FishEnrichr library GO Biological Process 2018

Set type: genes annotated to a Gene Ontology biological process

Genes (51):
atp13a1, atp13a3, atp1a2a, atp2a1, atp2a1l, atp2a2a, atp2a2b, atp2a3, atp2b1a, atp2b1b, atp2b2, atp2b3a, atp2b3b, atp2b4, atp6v1aa, calb2a, calb2b, cav1, cax1, cax2, fyna, gprc6a, homer1b, LOC571043, mcu,
pvalb1, si:ch211-197g18, si:ch73-335m24, si:dkey-28b4, slc24a1, slc24a2b, slc24a3, slc24a4a, slc24a4b, slc24a5, slc8a1a, slc8a4a, smdt1b, stc1l, stim1a, stim1b, stim2a, stim2b, tmem203, trpc2a, trpc2b, trpc3, trpc4a, trpc4b, trpc6b,
trpc7a
